positive regulation of chemokine (C-C motif) ligand 5 production
Homo sapiens, Gene Ontology annotations

Any process that activates or increases the frequency, rate, or extent of production of chemokine (C-C motif) ligand 5.

Identifier: GO:0071651
Synonyms: positive regulation of CCL5 production; positive regulation of RANTES production; positive regulation of Regulated upon Activation, Normal T-cell Expressed, and Secreted production
Parent terms: is a positive regulation of chemokine production; is a regulation of chemokine (C-C motif) ligand 5 production
Regulates: positively regulates chemokine (C-C motif) ligand 5 production
Aspect: biological process
Evidence codes: IDA direct assay; IEA electronic annotation; IMP mutant phenotype; TAS traceable author statement

Genes annotated directly (6):
- TICAM2 (TIR domain containing adaptor molecule 2): involved in, IMP PMID:19412184; IEA
- ADCYAP1 (adenylate cyclase activating polypeptide 1): involved in, IDA PMID:24696163
- TRPV4 (transient receptor potential cation channel subfamily V member 4): involved in, IEA
- DEFB124 (defensin beta 124): involved in, IDA PMID:24955228
- MAVS (mitochondrial antiviral signaling protein): involved in, IDA PMID:16127453
- DDX3X (DEAD-box helicase 3 X-linked): involved in, TAS PMID:18583960
